Organism: Gallus gallus
Source: Gene Ontology annotations
Aspect: biological process
Evidence codes: IEA electronic annotation

Genes annotated directly: involved in, IEA (7):
PKP3, PRKCA, PKP1, JUP, DSG2, CDH1, PKP2

GO term: desmosome assembly
A cellular process that results in the aggregation, arrangement and bonding together of a set of components to form a desmosome. A desmosome is a patch-like intercellular junction found in vertebrate tissues, consisting of parallel zones of two cell membranes, separated by an space of 25-35 nm, and having dense fibrillar plaques in the subjacent cytoplasm.
Identifier: GO:0002159
Parent terms: is a desmosome organization; is a cell-cell junction assembly
